# exocytosis

Organism: Schizosaccharomyces pombe
Source: Gene Ontology annotations
Aspect: biological process
Evidence codes: EXP inferred from experiment; IBA biological aspect of ancestor; IC inferred by curator; IDA direct assay; IEA electronic annotation; IGI genetic interaction; IMP mutant phenotype; ISO sequence orthology; ISS sequence or structural similarity

A process of secretion by a cell that results in the release of intracellular molecules (e.g. hormones, matrix proteins) contained within a membrane-bounded vesicle. Exocytosis can occur either by full fusion, when the vesicle collapses into the plasma membrane, or by a kiss-and-run mechanism that involves the formation of a transient contact, a pore, between a granule (for example of chromaffin cells) and the plasma membrane. The latter process most of the time leads to only partial secretion of the granule content. Exocytosis begins with steps that prepare vesicles for fusion with the membrane (tethering and docking) and ends when molecules are secreted from the cell.

Genes annotated directly (15):
- sec8 (exocyst complex subunit Exo4): involved in, IMP (occurs in cell division site) PMID:11854409; IEA; IBA
- sec5 (exocyst complex subunit Sec5): involved in, IEA; ISS; IBA
- cdc42 (Rho family GTPase Cdc42): involved in, IGI with pob1 PMID:21899677
- rga7 (Rho-type GTPase-activating protein Rga7): involved in, EXP PMID:41144523
- exo70 (exocyst complex subunit Exo70): involved in, IGI with for3 PMID:21652630; IEA; IBA
- sec3 (exocyst complex subunit Sec3): involved in, IMP PMID:22768263; IMP PMID:22891673; IMP PMID:28765280; EXP PMID:30726745
- sec6 (exocyst complex subunit Exo3): involved in, IEA; IBA
- exo8 (exocyst complex subunit Exo84): involved in, IC; IEA
- mug184 (protein mug184): involved in, ISS
- ync13 (Munc family exocytic/endocytic regulator Ync13): involved in, IDA PMID:41144523
- pob1 (Boi family protein): involved in, IGI with cdc42 PMID:21899677
- ypt2 (GTPase Ypt2): involved in, IMP PMID:8298192; IBA
- rng10 (protein Rng10): involved in, EXP PMID:41144523
- sec10 (exocyst complex subunit Sec10): involved in, IC; IBA
- ypt3 (Rab11 family GTPase Ypt3): involved in, IMP PMID:12181359; IBA; IEA

Genes annotated directly: involved in, IBA (10):
- sec15 (exocyst complex subunit Sec15)
- psy1 (plasma membrane SNARE Psy1)
- osh2 (sterol transfer protein Osh2)
- sec9 (protein transport protein)
- sro7 (Lgl family protein)
- pof6 (exocyst complex subunit Exo5-like, F-box protein Pof6)
- sec73 (guanyl-nucleotide exchange factor Sec73)
- osh3 (sterol transfer protein Osh3)
- ypt4 (GTPase Ypt4)
- osh6 (oxysterol binding protein)

Genes annotated directly: involved in, ISO (5):
gyp3, mso1, sec2, sec74, syb1

Further genes annotated to more specific terms (1):
- spo3 (sporulation protein Spo3)

Identifier: GO:0006887
Synonyms: vesicle exocytosis
Parent terms: is a vesicle-mediated transport; is a secretion by cell
Child terms with annotated genes: exocytic process (2)
